Regulator: AHR (aryl hydrocarbon receptor)
Species: Homo sapiens
Database: RegNetwork

Targets (1223):
AAAS, AANAT, ABCG2, ABHD10, ACOT1, ACOT2, ACOT6, ACTG1, ACTN1, ACTR1A, ACVR2B-AS1, ADAM15, ADAM9, ADAMTS13, ADAMTSL3, ADCY1, ADCY5, ADGRB2, ADGRL1, ADO, ADPGK-AS1, ADPRS, ADRA1D, AFAP1L1, AFG2B,
AGAP1, AGAP3, AHCYL1, AHCYL2, AHDC1, AHR, AHRR, AIP, AJUBA, AKIRIN2, ALCAM, ALKAL1, ALKBH5, ALX1, AMD1, AMMECR1L, AMPD2, ANGPTL6, ANKRD27, ANKRD35, ANKRD40, ANKS1A, ANXA6, AP2B1, AP4S1,
APEH, APLN, APLP2, APTR, AQP3, AR, ARAP1, ARF4, ARFGAP2, ARFGEF1, ARHGAP33, ARHGDIA, ARID3A, ARK2C, ARL4D, ARMC6, ARMH1, ARNT, ARRB1, ARRB2, ARSG, ART1, ARX, ASCC2, ASPDH,
ASPHD1, ATF2, ATF3, ATF5, ATF7IP, ATG3, ATP12A, ATP2B1-AS1, ATP6AP2, ATP6V1F, ATP8A1, ATP8B5P, ATXN7L2, B3GALT2, B3GALT5-AS1, B4GALT2, BACC1, BACE1, BAHCC1, BCAT2, BCDIN3D-AS1, BCL11A, BCL11B, BECN1, BET1L,
BFSP1, BHLHE22, BHLHE40, BHLHE41, BICRA, BIRC6, BMAL1, BNC2, BOK-AS1, BOP1, BRCA1, BRD7, BRF1, BRSK1, BTAF1, BTBD9, BUD23, C10orf95, C1GALT1, C1QBP, C4A, C4B, C4B_2, C8orf44, C8orf44-SGK3,
CA10, CA9, CAB39, CACNA1B, CACNA1I, CACNA2D2, CACNB3, CACNG1, CACNG4, CALCR, CAMK2B, CAMK2D, CAMKV, CARMIL3, CATSPERD, CAVIN3, CBARP, CBLN1, CBX3, CBX6, CBX7, CCDC106, CCDC107, CCDC166, CCDC85B,
CCN1, CCND1, CCNG2, CCNL1, CCNT1, CD320, CD83, CDC26, CDC42, CDC42EP5, CDCA7L, CDH22, CDK2AP2, CDK6, CEBPA-DT, CELF1, CELF2, CENPO, CERS1, CFL1, CHASERR, CHCHD10, CHD3, CHD6, CHD7,
CHMP1A, CHMP2A, CHRD, CHRNE, CIART, CIB1, CIBAR1-DT, CIMIP4, CINP, CIRBP-AS1, CKAP5, CKS1B, CLCNKB, CLDN18, CLOCK, CLSPN, CNBP, CNTFR, COA5, COBLL1, COL12A1, COLGALT1, COQ10A, COXFA4L2, CPEB2,
CPSF7, CREB1, CRIM1, CRNDE, CRPPA, CRY1, CSGALNACT2, CSRP1, CST11, CTBP2, CTDSPL, CTSA, CTSK, CUL1, CUL4B, CYP1A1, CYP1A2, CYP1B1, CYP26B1, CYP2B6, DACT3, DAP3, DBI, DCHS1, DCLK1,
DCP1B, DCST1-AS1, DDAH1, DEFB124, DEGS1, DENND5A, DGKH, DHRS3, DHX16, DIP2C, DLGAP1, DLGAP4, DLL4, DMPK, DMRTA2, DNAJB14, DNAJB3P, DNAJC11, DNAJC16, DNAJC4, DOC2B, DOC2GP, DOCK3, DOCK5, DPH2,
DRD4, DSTYK, DTNB, DUSP10, DYNC2I2, EAF2, EBAG9, ECEL1P2, EEF1D, EEF1G, EEFSEC, EFCAB5, EFNA4, EFNA5, EFNB3, EGR1, EGR2, EGR3, EHMT2, EIF2B3, EIF4B, EIF4E3, EIF4G1, EIF5A2, ELAC2,
EMCN, EML2, EML3, EN2, ENO3, ENTPD1, EP300, EPB41, EPB41L1, EPB41L4B, EPHB6, EPS8L1, ERAL1, ERF, ERI3, ESCO2, ESR1, ESRP2, ETFB, ETV4, EWSR1, EXOC3L1, EXOC3L2, EZH2, FAAH,
FADD, FAHD1, FAM110B, FAM171A2, FAM193B, FAM222B, FAR1, FBXL15, FBXL16, FBXO33, FBXO34, FBXW8, FBXW9, FCHO2, FEZF1-AS1, FGD6, FGF8, FGFR1, FHDC1, FHIP1B, FHOD3, FIBP, FITM2, FIZ1, FKBP1A,
FKBP1A-SDCBP2, FKBP4, FLT1, FMR1, FNBP1L, FOS, FOXA2, FOXB2, FOXN3, FOXO1, FOXO3, FOXP1, FOXP2, FOXQ1, FOXRED1, FPGT, FPGT-TNNI3K, FST, FTMT, FUT2BP, FUT8, FUT8-AS1, FUT9, FZD5, G6PC3,
GABBR2, GAD1, GALNT12, GALR2, GAPDH, GBX2, GCC1, GDF1, GDF6, GDF7, GDI1, GJB6, GLRA1, GNAO1-AS1, GNL3, GPC3, GPN2, GPR161, GPRC5B, GRIA3, GRIA4, GRIN2A, GRIN2B, GRK4, GRK5,
GSN, GSR, GTF2F2, GTPBP3, H1-1, H2AC1, H2AC11, H2AC12, H2AC13, H2AC14, H2AC15, H2AC20, H2AC25, H2AJ, H2BC14, H2BC26, H2BC3, H2BC4, H3C1, H3C10, H4C1, HAND2, HDAC7, HDIP1, HEATR9,
HECA, HECTD3, HELT, HERC4, HERPUD1, HES1, HES3, HES5, HIBADH, HIC2, HIF1A-AS2, HINT1, HIPK1, HMBOX1, HMGA1, HMGN2, HMX2, HNRNPU, HNRNPUL1, HOTAIR, HOXA10, HOXA10-AS, HOXA10-HOXA9, HOXA11, HOXA5,
HOXA7, HOXB5, HOXB7, HOXB8, HOXC4, HOXD3, HPS6, HS3ST3B1, HS6ST3, HSDL1, HSF4, HSP90AA1, HTR4, HTR5A, HTR5A-AS1, HUNK, HUS1B, IFT25, IGFBP3, IGFBP7, IGFBPL1, IKZF2, IL13, IL17D, IL1B,
IL1RAP, IL6, IL7, ILF3-DT, IMMP1L, IMMT, INCA1, INHA, INHBB, INPP5J, INSYN1, INTS6, IQGAP2, IRF1, IRS4, IRX2-DT, ISG15, ISL1, ISL2, ISM1, ITGA3, IZUMO4, JADE3, JAG1, JDP2,
JOSD2, KALRN, KANK4, KANSL1, KAZALD1, KBTBD13, KCNA2, KCNA4, KCNA7, KCNAB3, KCNH2, KCNJ12, KCNJ14, KCNK1, KCNN4, KCNQ5, KCP, KCTD1, KCTD15, KDM1B, KDM3B, KDM5A, KDM6B, KIAA1217, KIF18A,
KIF1A, KIF1B, KIF1C, KIF5A, KIFC2, KITLG, KL, KLF1, KLF15, KLHDC3, KLHL35, KLRG2, KMT2B, KMT2E, KRT14, KRT15, KRT16, KRT16P2, KRT16P3, KYAT1, L3MBTL3, LAMC1, LBX1-AS1, LCNL1, LCORL,
LCTL, LDLRAP1, LEMD3, LETM2, LGALSL, LHFPL4, LHFPL6, LINC00886, LINC01124, LMNA, LMO2, LMO3, LMOD1, LNPK, LOC100129620, LOC100132215, LOC100507547, LOC283214, LOC283856, LOC375196, LOC392232, LOC730183, LONRF1, LOXL1, LOXL1-AS1,
LPCAT4, LPP, LPP-AS2, LRP3, LRP5, LRRC42, LRRC47, LRRC59, LRRC8D, LRRK1, LRRN2, LRRTM2, LTAP1, LTBP4, LVRN, LYPD6, MACROD1, MAEA, MAFA, MAFK, MAML3, MAN1C1, MAP2K4, MAP3K10, MAPK12,
MAPK8IP3, MAPRE1, MARCHF4, MARCKS, MASTL, MATCAP1, MATR3, MAX, MB21D2, MBLAC1, MCMBP, MDFIC, MECP2, MED30, MEIS2, MEMO1, MET, MEX3A, MEX3B, MFSD2A, MGAT4A, MGC12916, MGLL, MGST1, MID1IP1,
MIR1204, MIR124-2HG, MIR124-3, MIR1244-1, MIR1244-2, MIR1244-3, MIR1247, MIR125B2, MIR129-2, MIR1469, MIR196A2, MIR219A2, MIR23A, MIR27A, MIR3143, MIR3187, MIR32, MIR330, MIR33B, MIR3918, MIR4254, MIR4258, MIR4323, MIR4485, MIR4657,
MIR4666A, MIR4690, MIR4727, MIR4751, MIR4779, MIR4787, MIR499B, MIR548AO, MIR5696, MIR7-1, MIR9-3, MIR933, MIR939, MLLT6, MLX, MOCS3, MORC2, MOV10, MPC1L, MPRIP, MRPL35, MRPL36, MRPL45P2, MRPL49, MRPL53,
MRPS15, MRTFA, MSANTD2, MSH5, MSH5-SAPCD1, MSI2, MT2A, MTCH1, MTCL2, MTDH, MTF2, MTHFR, MTRNR2L8, MUC1, MUCL3, MVP, MXI1, MYC, MYF5, MYO1E, MYO9A, N4BP3, NAA35, NACC1, NALF2,
NAV2, NCKAP5L, NCOA1, NCOA2, NCOR1, NCOR2, NDUFAF8, NDUFS3, NECTIN1, NEDD8, NEGR1, NELFA, NES, NEURL1, NEUROD1, NEUROD2, NEUROG1, NEUROG2, NEXMIF, NFATC1, NFIX, NFKB1, NFKBIB, NFKBID, NFYA,
NHLRC1, NHS, NLGN2, NME2, NOA1, NOC2L, NOL3, NOP10, NOP53, NPR1, NPR3, NR2C2, NR2F1, NR2F2, NR3C1, NR6A1, NRF1, NRGN, NRIP1, NSD1, NSF, NSFP1, NTAN1, NTN1, NTRK3,
NUDT10, NUDT11, OIP5-AS1, OLFM2, OLIG2, ONECUT3, OPA3, OR51B6, OSBPL10, OSBPL6, OSER1, OTX2, OTX2-AS1, OXSR1, P2RY13, P4HTM, PA2G4P4, PABPC1, PABPC4, PAFAH1B1, PAGR1, PAICS, PAN3, PANK4, PARN,
PAX2, PC, PCBP1, PCCB, PCDH8, PCDHA6, PCDHGA10, PCDHGA11, PCDHGA12, PCDHGA4, PCDHGA5, PCDHGA8, PCDHGA9, PCDHGC3, PCGF5, PCNA, PCYOX1, PDGFA, PDIA5, PDLIM5, PDS5A, PDZRN4, PER1, PET100, PFKFB3,
PFN1, PFN3, PGRMC2, PHLDA3, PHLPP1, PHOX2B, PHPT1, PI4KAP2, PIAS1, PIAS2, PIERCE1, PIGV, PIM2, PITPNM1, PITPNM3, PKD1P1, PKP4, PLCB1, PLD6, PLEKHA3, PLEKHG2, PLPBP, PLPP1, PLXNA3, PLXND1,
PNMA2, PNPLA6, POFUT4, POLK, POLR1D, POLR1G, POU2F2, POU3F1, POU3F2, PPARA, PPARGC1A, PPFIA3, PPIA, PPIC, PPM1B, PPP1R12C, PPP1R14A, PPP1R3D, PPP1R9A, PPP2R5B, PPP3CA, PPRC1, PPTC7, PRDM11, PRDM13,
PRDM16, PRDM8, PREPL, PREX2, PRLHR, PRLR, PRMT5, PRMT6, PRPF38A, PRR3, PRRG3, PRRT1, PSD, PSD2, PSEN1, PTCH1, PTCHD1, PTCHD4, PTF1A, PTGER2, PTGES3, PTH1R, PTMA, PTPRCAP, PURB,
PWWP2A, QRICH1, QTMAN, RAB11B, RAB3A, RAB6A, RABEP1, RACK1, RAD51, RAI1, RALBP1, RALGAPB, RALGPS1, RALY, RANBP1, RAP1A, RAP1GAP2, RAP2B, RARA, RARG, RASA2, RASGRP2, RB1, RBBP7, RBL1,
RBM27, RBM45, RBM6, REL, RELA, REPIN1, RETREG1, REV1, RFC3, RFX4, RGS16, RGS7BP, RGS9BP, RHBDL1, RHOBTB2, RICTOR, RIMBP2, RMDN2, RNASEK, RNASEK-C17orf49, RNF103-CHMP3, RNF128, RNF138P1, RNF208, RNF38,
RNF41, RNU6-19P, RNU6-31P, RPL36AL, RPRD1A, RPRD2, RPS26, RPS6KA4, RRP7BP, RSBN1, RTN2, RTN4RL1, RUFY1, RUFY3, RUSF1, RXRB, RYR2, SACK1D, SALL1, SAMD4A, SAMD4B, SAPCD1, SAR1A, SART1, SDCCAG8,
SDK1, SEL1L2, SEMA4G, SEMA5B, SENP2, SENP6, SEPTIN8, SETD5, SFRP2, SFT2D2, SFXN5, SH2D1B, SH3BP4, SH3PXD2A, SHB, SHBG, SHISA6, SHISA8, SHROOM4, SIAE, SIK2, SIPA1, SIX1, SIX2, SIX5,
SLC12A6, SLC16A2, SLC1A2, SLC1A4, SLC24A2, SLC25A1, SLC25A11, SLC25A22, SLC25A28, SLC25A3, SLC25A36, SLC25A37, SLC25A43, SLC26A10P, SLC34A2, SLC35G2, SLC44A4, SLC4A2, SLC4A7, SLC7A14, SLC7A3, SLC7A5, SLCO5A1, SLITRK1, SLK,
SMAD5, SMAD6, SMAD7, SMARCA4, SMC6, SMCR8, SMO, SNORA68, SNORD117, SNORD19, SNORD19B, SNORD66, SNORD95, SNORD96A, SNTA1, SNTB1, SNX8, SOAT1, SOCS1, SOCS3, SOD1, SOD3, SORL1, SOX12, SOX14,
SOX2, SOX5, SP1, SP4, SPAST, SPCS3, SPEM1, SPPL2C, SPTBN4, SRCIN1, SREK1, SRP68, SRPK3, SRSF6, SSBP3, ST14, ST3GAL2, ST6GALNAC3, STAG1, STARD13, STC2, STK11, STOX1, STUB1, STX16,
STX16-NPEPL1, STXBP6, SUSD4, SUSD6, SWT1, SYNE2, SYNGR3, SYP, SYT1, SYT12, SYT6, SYT8, TACC3, TADA2B, TAF4, TAF7, TAFA5, TAP1, TAPBP, TBC1D10A, TBC1D10B, TBC1D24, TBC1D30, TBC1D9, TBL1X,
TBP, TBX18, TBX5-AS1, TC2N, TCEA3, TCTA, TDRD3, TENM3-AS1, TERF2, TEX14, TFAP2A-AS1, TFAP4, TGFBR1, THAP1, TIAL1, TIMP3, TIMP4, TINAGL1, TIPARP-AS1, TJP1, TKTL1, TKTL2, TLNRD1, TLX1NB, TMCC1,
TMED3, TMEM109, TMEM125, TMEM126B, TMEM164, TMEM64, TMPO, TMPO-AS1, TNF, TNNI3, TNPO3, TOM1, TOMM6, TOP3A, TOX, TPCN1, TPGS1, TPGS2, TPM4, TPP1, TPRN, TRA2B, TRADD, TRAF3IP2-AS1, TRAF4,
TRAF7, TRAPPC6A, TRHDE, TRIM11, TRIM23, TRIM27, TRIM33, TRIM35, TRIM39, TRIM39-RPP21, TRIM44, TRIM47, TRIM67, TRIM8, TRIP12, TRNP1, TRPM7, TSC22D4, TSEN54, TSHZ2, TSHZ3, TSPAN13, TSPOAP1-AS1, TSSK3, TSSK6,
TTC34, TTC39A, TTPAL, TUNAR, TUSC2, TXNDC16, TXNDC17, TXNL1, UBAC1, UBALD1, UBE2M, UBTF, UCK2, UGGT1, UGT1A1, UGT1A6, UHMK1, USF3, USH1G, USP1, USP15, USP25, USP27X, USP36, VANGL2,
VAV3-AS1, VAX2, VEGFB, VPS37C, VPS8, VSNL1, WDR33, WHAMM, WHR1, WNK2, WNT4, WNT5A, WNT7B, WRN, WWTR1-AS1, XPO1, XPO4, XPO6, XRCC6, XTBD1, XXYLT1, XYLT2, YARS1, YARS2, YDJC,
YIF1B, YIPF5, YJU2B, ZBED5, ZBTB17, ZBTB20, ZBTB25, ZBTB35, ZBTB42, ZBTB45, ZBTB7A, ZBTB7B, ZC3HAV1L, ZCCHC14, ZDHHC17, ZEB2, ZFAND6, ZFHX3, ZFP91, ZFP91-CNTF, ZFR, ZFX-AS1, ZFY, ZGRF1, ZHX2,
ZIC2, ZKSCAN8, ZMIZ1, ZMIZ2, ZMYM2, ZMYND19, ZMYND8, ZNF205-AS1, ZNF358, ZNF362, ZNF496, ZNF503, ZNF513, ZNF516, ZNF532, ZNF608, ZNF622, ZNF783, ZNHIT3, ZNRD2-DT, ZNRF1, ZNRF4, ZSWIM6
